Set: e-selectin
Species: Homo sapiens
Database: Harmonizome dataset GAD Gene-Disease Associations
Description: disease cluster belonging to disease group metabolic (Genetic Association Database)
Set type: disease
Association: gene-disease associations curated from genetic association studies
Measurement: genetic association by data aggregation from genome-wide association and other genetic association studies

Genes (24):
ABO, ADAMTS13, ADAMTSL2, ALOX5, ARHGAP24, C12orf76, CACFD1, CELF2, CNGB1, CYFIP1, FNBP1L, GIT2, ITPR1, MBNL2, MRPS27, OBP2B, PARD3B, PARP3, PKD1L2, RRP9, SLC2A6, STKLD1, TNRC6B, VIT
